Term: ICD10:Q824
Species: Homo sapiens
Database: DISEASES (Jensen lab), knowledge channel; confidence from 1 to 5

Genes annotated directly: confidence 5, MedlinePlus (4):
- EDA (ectodysplasin A)
- EDAR (ectodysplasin A receptor)
- EDARADD (EDAR associated via death domain)
- WNT10A (Wnt family member 10A)
